Set: opn3
Organism: Homo sapiens
Source: Harmonizome dataset GeneRIF Biological Term Annotations
Set type: biological term
Association: gene-biological term associations from literature-supported statements describing functions of genes
Measurement: association by literature curation
opsin 3. Opsins are members of the guanine nucleotide-binding protein (G protein)-coupled receptor superfamily. In addition to the visual opsins, mammals possess several photoreceptive non-visual opsins that are expressed in extraocular tissues. This gene, opsin 3, is strongly expressed in brain and testis and weakly expressed in liver, placenta, heart, lung, skeletal muscle, kidney, and pancreas. The gene may also be expressed in the retina. The protein has the canonical features of a photoreceptive opsin protein. [provided by RefSeq, Jul 2008] (NCBI Entrez Gene Database, 23596)

Genes (2):
CHML, OPN3
